Structure: torus longitudinalis
Species: Danio rerio
Database: Alliance of Genome Resources curated wild-type expression
Description: Multi-tissue structure that is a paired longitudinal eminence of granular cells that develops from the alar plate and is attached to the tegmentum in the medial tectal ventricle. The torus longitudinalis only occurs in ray finned fishes.
Identifier: ZFA:0000449
Synonyms: longitudinal torus; tori longitudinalis
Parent terms: is a anatomical entity; is a multi-tissue structure; part of midbrain
Aspect: zebrafish anatomy

Genes expressed here (97):
- id2a (inhibitor of DNA binding 2a): (Adult, RNA in situ) PMID:26107416
- nes (nestin): (Larval:Days 21-29, RNA in situ) PMID:17651502
- cyp11a1.1 (cytochrome P450 family 11 subfamily A member 1, tandem duplicate 1): (Adult, RNA in situ) PMID:29486070
- hsd3b2 (hydroxy-delta-5-steroid dehydrogenase, 3 beta- and steroid delta-isomerase 2): (Adult, RNA in situ) PMID:29486070
- cnr1 (cannabinoid receptor 1): (Adult, RNA in situ) PMID:16368195
- pcna (proliferating cell nuclear antigen): (Juvenile:Days 45-89, RNA in situ) PMID:19723591
- pcdh19 (protocadherin 19): (Adult, RNA in situ) PMID:25612302
- ghsrb (growth hormone secretagogue receptor b): (Adult, RNA in situ) PMID:20138234
- opn8c (opsin 8, group member c): (Adult, RNA in situ) PMID:26450929
- id4 (inhibitor of DNA binding 4): (Adult, RNA in situ) PMID:26107416
- slc2a3a (solute carrier family 2 member 3a): (Adult, RNA in situ) PMID:31507372
- setd5 (SET domain containing 5): (Adult, RNA in situ) PMID:36613611
- opn7b (opsin 7, group member b): (Adult, RNA in situ) PMID:26450929
- armc9 (armadillo repeat containing 9): (Adult, RNA in situ) PMID:28625504
- mchr1a (melanin-concentrating hormone receptor 1a): (Adult, RNA in situ) PMID:19827161
- slc17a7a (solute carrier family 17 member 7a): (Adult, RNA in situ) PMID:19371731; (Larval:Day 6, RNA in situ) PMID:40053833; 2 more
- prr7 (proline rich 7 (synaptic)): (Adult, RNA in situ) PMID:29038508
- fat2 (FAT atypical cadherin 2): (Larval:Day 5, RNA in situ) PMID:42383708; (Larval:Days 7-13, RNA in situ) PMID:42383708
- pgr (progesterone receptor): (Adult, RNA in situ) PMID:22140581
- ucp2 (uncoupling protein 2): (Adult, RNA in situ) PMID:21464954
- fdx1 (ferredoxin 1): (Adult, RNA in situ) PMID:29486070
- rbfox1 (RNA binding fox-1 homolog 1): (Adult, RNA in situ) PMID:38374212
- opn9 (opsin 9): (Adult, RNA in situ) PMID:26450929
- cyp17a1 (cytochrome P450 family 17 subfamily A member 1): (Adult, RNA in situ) PMID:29486070
- srrm4 (serine/arginine repetitive matrix 4): (Larval:Day 6, RNA in situ) PMID:40053833
- creb1a (cAMP responsive element binding protein 1a): (Adult, immunohistochemistry) PMID:17531969
- mir219.1: (Adult, RNA in situ) PMID:17711588
- barhl1a (BarH like homeobox 1a): (Adult, RNA in situ) PMID:19371731
- dyrk1ab (dual-specificity tyrosine-(Y)-phosphorylation regulated kinase 1A, b): (Adult, RNA in situ) PMID:34090874
- cyp11a1.2 (cytochrome P450 family 11 subfamily A member 1, tandem duplicate 2): (Adult, RNA in situ) PMID:29486070
- cadm1a (cell adhesion molecule 1a): (Adult, RNA in situ) PMID:18095341
- etv5b (ETS variant transcription factor 5b): (Adult, RNA in situ) PMID:18666124
- th (tyrosine hydroxylase): (Juvenile:Days 30-44, RNA in situ) PMID:20017209; (Adult, RNA in situ) PMID:17941721
- nlgn4xa (neuroligin 4 X-linked a): (Adult, RNA in situ) PMID:20063411
- kiss1ra (KISS1 receptor a): (Adult, immunohistochemistry) PMID:31471710
- msi1b (musashi RNA binding protein 1b): (Adult, RNA in situ) PMID:23723983
- opn8a (opsin 8, group member a): (Adult, RNA in situ) PMID:26450929
- anos1a (anosmin 1a): (Adult, RNA in situ) PMID:22472058
- opn6a (opsin 6, group member a): (Adult, RNA in situ) PMID:26450929
- cyp17a2 (cytochrome P450, family 17, subfamily A, polypeptide 2): (Adult, RNA in situ) PMID:29486070
- septin5a (septin 5a): (Adult, RNA in situ) PMID:28261064
- nlgn2b (neuroligin 2b): (Adult, RNA in situ) PMID:20063411
- septin3 (septin 3): (Adult, RNA in situ) PMID:28261064
- casq1a (calsequestrin 1a): (Adult, RNA in situ) PMID:32372920
- spred2b (sprouty related EVH1 domain containing 2b): (Adult, RNA in situ) PMID:27427471
- ghsra (growth hormone secretagogue receptor a): (Adult, RNA in situ) PMID:20138234
- dyrk1aa (dual-specificity tyrosine-(Y)-phosphorylation regulated kinase 1A, a): (Adult, RNA in situ) PMID:34090874
- nlgn1 (neuroligin 1): (Adult, RNA in situ) PMID:20063411
- opn6b (opsin 6, group member b): (Adult, RNA in situ) PMID:26450929
- prok2 (prokineticin 2): (Adult, RNA in situ) PMID:20102264
- septin5b (septin 5b): (Adult, RNA in situ) PMID:28261064
- cadm3 (cell adhesion molecule 3): (Adult, RNA in situ) PMID:18095341
- reln (reelin): (Juvenile:Days 30-44, immunohistochemistry) PMID:31323192; (Adult, immunohistochemistry) PMID:31323192
- opn7d (opsin 7, group member d): (Adult, RNA in situ) PMID:26450929
- opn7a (opsin 7, group member a): (Adult, RNA in situ) PMID:26450929
- rpe65b (retinoid isomerohydrolase RPE65 b): (Adult, immunohistochemistry) PMID:21235714
- pcloa (piccolo presynaptic cytomatrix protein a): (Adult, RNA in situ) PMID:23173084
- opn7c (opsin 7, group member c): (Adult, RNA in situ) PMID:26450929
- mtnr1ba (melatonin receptor type 1Ba): (Adult, RNA in situ) PMID:19966231
- cyp11c1 (cytochrome P450, family 11, subfamily C, polypeptide 1): (Adult, RNA in situ) PMID:29486070
- prr12a (proline rich 12a): (Adult, RNA in situ) PMID:38674426
- opn8b (opsin 8, group member b): (Adult, RNA in situ) PMID:26450929
- alpl (alkaline phosphatase, biomineralization associated): (Adult, RNA in situ) PMID:32770041
- adcyap1b (adenylate cyclase activating polypeptide 1b): (Adult, immunohistochemistry) PMID:29535004
- pcdh17 (protocadherin 17): (Adult, RNA in situ) PMID:25612302
- hsd3b1 (hydroxy-delta-5-steroid dehydrogenase, 3 beta- and steroid delta-isomerase 1): (Adult, RNA in situ) PMID:29486070
- id3 (inhibitor of DNA binding 3): (Adult, RNA in situ) PMID:26107416
- slc17a6b (solute carrier family 17 member 6b): (Adult, RNA in situ) PMID:19371731
- rad21a (RAD21 cohesin complex component a): (Juvenile:Days 45-89, RNA in situ) PMID:19723591
- slco1c1 (solute carrier organic anion transporter family, member 1C1): (Adult, RNA in situ) PMID:31797746
- cyp21a2 (cytochrome P450 family 21 subfamily A member 2): (Adult, RNA in situ) PMID:29486070
- or109-6 (odorant receptor, family 42, subfamily A, member 3): (Adult, RNA in situ) PMID:36944644
- prom1a (prominin 1a): (Adult, RNA in situ) PMID:23723983
- anos1b (anosmin 1b): (Adult, RNA in situ) PMID:22472058
- spon1b (spondin 1b): (Adult, RNA in situ) PMID:22768035
- barhl1b (BarH like homeobox 1b): (Adult, RNA in situ) PMID:19371731
- mdka (midkine a): (Adult, RNA in situ) PMID:35204047
- pikfyve (phosphoinositide kinase, FYVE finger containing): (Adult, RNA in situ) PMID:18558518
- septin8a (septin 8a): (Adult, RNA in situ) PMID:28414113
- gfod2 (Gfo/Idh/MocA-like oxidoreductase domain containing 2): (Adult, RNA in situ) PMID:32197942
- fanca (FA complementation group A): (Adult, RNA in situ) PMID:19101574
- stub1 (STIP1 homology and U-Box containing protein 1): (Adult, RNA in situ) PMID:34630034
- septin8b (septin 8b): (Adult, RNA in situ) PMID:28414113
- prr12b (proline rich 12b): (Adult, RNA in situ) PMID:38674426
- pclob (piccolo presynaptic cytomatrix protein b): (Adult, RNA in situ) PMID:23173084
- maoa (monoamine oxidase a): (Adult, RNA in situ) PMID:16917825
- fgf8a (fibroblast growth factor 8a): (Adult, RNA in situ) PMID:18666124
- slc2a3b (solute carrier family 2 member 3b): (Adult, RNA in situ) PMID:31507372
- nlgn3a (neuroligin 3a): (Adult, RNA in situ) PMID:20063411
- or30bu1 (odorant receptor, family 30, subfamily BU, member 1): (Adult, RNA in situ) PMID:36944644
- gfod1 (Gfo/Idh/MocA-like oxidoreductase domain containing 1): (Adult, RNA in situ) PMID:32197942
- nlgn3b (neuroligin 3b): (Adult, RNA in situ) PMID:20063411
- zbtb18 (zinc finger and BTB domain containing 18): (Adult, RNA in situ) PMID:26107416
- cadm1b (cell adhesion molecule 1b): (Adult, RNA in situ) PMID:18095341
- fdx1b (ferredoxin 1b): (Adult, RNA in situ) PMID:29486070
- nlgn2a (neuroligin 2a): (Adult, RNA in situ) PMID:20063411
- cdh6 (cadherin 6): (Adult, RNA in situ) PMID:25612302
